microRNA set: Cdh3
Species: Mus musculus
Database: miEAA, NPInter mature

microRNAs (4):
mmu-miR-1953, mmu-miR-1966-5p, mmu-miR-491-5p, mmu-miR-574-3p
